microRNA set: Ddx46
Species: Mus musculus
Database: miEAA, miRTarBase mature

microRNAs (1):
mmu-miR-181a-5p
